Organism: Homo sapiens
Source: ChEA3 tissue library, prostate
Content: genes co-expressed with the factor in samples of this tissue

Co-expressed genes (300):
RHEB CDYL GPAT3 TXNRD1 NCEH1 CCT5 CHRAC1 EXOC2 ZFR SERTAD2 NIP7 CAPN2 RAC1 YWHAZ NUP153 MCUB USP38 PPP4R1 PLS1 PATL1 DPY19L1 DSG2 OSBPL3 NFKBIE MRPS10
ADK RBBP8 ERI1 METTL4 CDCP1 NSUN2 RRP1B TPM3 PANX1 HMGA1 TUBA1C LYN ILF2 WDR43 FBXO30 UGCG GNA13 ALOXE3 NEDD1 UBA2 MED20 MTRR ACTR2 SMARCA5 TAF4B
CDV3 MSANTD3 BZW2 TGS1 FAM3C MSH2 NIPA2 ARHGAP42 MET TOMM34 MYL12B CUL1 MYL12A NUDCD1 SBDSP1 PSMC1 ABT1 PSMD1 LTV1 AGFG1 ZNF281 SRSF3 BTG3 CLINT1 HDGF
ARL4A VDAC2 MBIP PAX9 BORA PARP2 PPTC7 ABHD17B PSMG1 PWP1 CPSF3 TMX1 ELF4 DDX47 CHUK URB2 SQOR XRCC5 ZBTB9 INTS7 MAD2L1BP SRPK1 PSMA3 MYOF AFG2B
PIGU PIP5K1A NOC3L UTP4 DUS4L RNMT GPR39 TRMT11 DIMT1 RP11-62J1.3 HRH1 RAN KATNA1 WDR46 SLC18B1 SLBP STK38 DESI2 LAPTM4B TWNK UBASH3B ABCE1 VEZF1 MCMBP TXN
PPP2CB TJP2 TTC27 NRM WDR36 FBXO34 ERLIN1 MMD TNFRSF10A GBE1 GLA MALSU1 DAXX UGDH YWHAH POPDC3 CBFB PRKCI AKIRIN2 OTUD4 ABCF2 GEMIN5 PALB2 BZW1 TSPAN3
METAP1 ACTL6A KIF2A PLEKHF2 PSMD11 PLS3 TRNP1 WASF1 MALL BOD1 PRPS1P2 SPMIP4 ZSCAN9 PTPN12 DUSP12 SNX6 AATF SLC25A43 RCOR1 PUS7 RIPK2 KCTD9 LSM12 TP53BP2 PPP4R3A
MREG UTP25 TUBB1 RINT1 TAP2 VCPKMT ZBED8L RAE1 PYGL CLIC1 TFG CCNYL1 PSMD5 KPNA3 EIF2S1 KBTBD2 ABHD3 AGPS SIX4 TBC1D22B PNO1 BYSL KPNA4 MIS18A PTBP3
DNAAF2 RRP36 TNIP2 HTATIP2 ZUP1 EPHA2 BRIX1 ITGB1 TRIP13 TRMT6 PSMD14 SENP1 EIF6 BID FANCE TLCD3A NUFIP1 MYO1B SRXN1 ERO1A BMAL2 TRIM47 CLP1 PSMA6 ARL6IP6
ZNF165 PROSER2 POLE2 STK17A TFDP1 LY6K MST1R EMC8 NOAZFP TNFRSF21 MB21D2 NOL11 BMI1 NKRF RNGTT CEBPZ F2RL1 FOXN2 FRMD5 ARPC1B LRRC59 MCU IL12A PPIL1 TBP
KCMF1 TIFA GTF2H4 CAB39 YES1 SLC39A1 SRI MED10 PMAIP1 RFWD3 DDX31 GCLM UBQLN1 DNTTIP1 GPRC5A SNW1 SPIRE1 RAB5IF CYRIB SPRED2 ABRAXAS2 ITGA2 SLC6A6 ALKBH1 DHX32
EIF4G2 UBE2D1 ARL14 PCMT1 CDCA4 LYAR BUD13 UTP20 MRPL14 HYLS1 WDHD1 JOSD1 FAM241B TRIM16 LRR1 PAIP1 NMD3 MTHFD1L ANKRD33B PPP2CA TRIM25 C8orf58 OSGIN1 WRNIP1 AP3M1

Transcription factor: ZBTB2 (zinc finger and BTB domain containing 2)
